# PMC10209342-mmc9.xlsx-SILAC Abundance Down-SILAC Sh1 Proteins Decreased In Abundance Used For Venn Diagrams

Organism: Homo sapiens
Source: Enrichr library Rummagene signatures
Set type: gene sets mined from supplementary tables of open-access papers
Resource: https://rummagene.com/

Labelled down (90):
A2M ABCB4 ACY3 ACYP2 ADAMTS1 ADGRE2 ADGRE5 ANKIB1 ARHGAP18 ASRGL1 B4GALT1 BTBD7 CACNA2D1 CCN2 CD82 CGREF1 COL11A1 COL1A1 COL1A2 COL2A1 COL6A3 DCXR DECR1 DEPTOR DNMBP
EGFR ENPP3 EPHX1 EPPK1 EYA4 FABP4 FLVCR1 GNPTG GPR39 GPRC5A GSTA1 GSTA2 GSTA3 GSTA5 GSTM2 IGFBP7 ITIH2 KCTD12 KIAA2013 MGST3 MUSTN1 MYO18A MYO1D NFATC3 NT5E
OCIAD2 OXR1 PFKFB2 PHLDB2 PKD2 PLAT PLIN4 PRSS1 PRSS2 PRSS3 PRSS3P2 PSCA S100A16 SCRN3 SEMA3C SERPINC1 SGCB SGCD SLC1A3 SLCO2A1 SOX2 SPRR1A SRGAP1 SRXN1 STARD10
STOM SUMF1 TBC1D2 THBS1 TLR2 TMCC2 TPD52L1 TSPAN8 UBE2D3 UBN2 UGT1A6 USP25 VNN1 WBP2 WNK4

Study: PMC10209342
